IL1 neuron
Caenorhabditis elegans, Alliance of Genome Resources curated wild-type expression

Neuron class of six ciliated neurons with striated rootlets, each of which is one of two component neurons of the inner labial sensilla.

Identifier: WBbt:0005119
Parent terms: is a inner labial neuron; is a mechanosensory neuron; is a head motor neuron
Child terms with annotated genes: IL1VR (56); IL1VL (55); IL1R (57); IL1L (58); IL1DR (55); IL1DL (54)

Genes expressed here (2):
- odr-2 (Homolog of Odr-2 (Two);Protein quiver;Protein sleepless): (Nematoda Life Stage, in situ reporter) PMID:33378642
- oig-1 (Immunoglobulin domain-containing protein oig-1): (Nematoda Life Stage, in situ reporter) PMID:33378642

Further genes annotated to more specific terms (64):
unc-8, unc-9, inx-18, ceh-82, mec-6, daf-1, kpc-1, che-2, mir-124, ceh-100, tcl-2, unc-103, ceh-88, poml-1, ceh-18, top-1, eat-20, ceh-39, ceh-74, nfya-1, madd-4, nmgp-1, nfyb-1, inx-12, daf-9,
ceh-30, lys-1, goa-1, zfh-2, lin-41, unc-7, eat-4, deg-3, sox-2, agr-1, trp-4, srab-12, ceh-58, pnc-1, nlp-6, mapk-15, deg-1, ceh-38, egl-4, efn-2, flp-3, acc-2, ceh-43, osm-6, elp-1,
egl-43, arrd-4, ref-2, ceh-41, exc-7, lgc-55, aqp-6, ceh-21, trpa-1, nlp-11, ceh-44, ceh-32, ttll-11, ceh-48
